# CYFIP2

Organism: Homo sapiens
Source: miEAA, miRTarBase mature

microRNAs (11):
hsa-miR-149-5p, hsa-miR-3146, hsa-miR-335-3p, hsa-miR-423-3p, hsa-miR-4729, hsa-miR-491-3p, hsa-miR-5003-3p, hsa-miR-5696, hsa-miR-579-3p, hsa-miR-664b-3p, hsa-miR-9-5p
